Macrophomina phaseolina MS6: curated Gene Ontology annotations
Source: UniProt-GOA
Evidence codes: EXP inferred from experiment; ISS sequence or structural similarity

(2E,6E)-farnesyl diphosphate synthase activity (molecular function, GO:0004337)
- dpmpD (Geranylgeranyl pyrophosphate synthase dpmpD): enables, ISS

arylacetonitrilase activity (molecular function, GO:0047428)
- MPH_08355 (Arylacetonitrilase): enables, EXP PMID:26521240

dimethylallyltranstransferase activity (molecular function, GO:0004161)
- dpmpD: enables, ISS

geranylgeranyl diphosphate synthase activity (molecular function, GO:0004311)
- dpmpD: enables, ISS

nitrilase activity (molecular function, GO:0000257)
- MPH_08355: enables, EXP PMID:26521240
